response to starvation
Homo sapiens, Harmonizome dataset GO Biological Process Annotations 2015

Any process that results in a change in state or activity of a cell or an organism (in terms of movement, secretion, enzyme production, gene expression, etc.) as a result of a starvation stimulus, deprivation of nourishment. (Gene Ontology, GO_0042594)

Link: http://amigo.geneontology.org/amigo/term/GO:0042594
Set type: biological process

Genes (138):
AACS ACADS ACAT1 ACBD5 ADCYAP1 ADM ADSS1 AKR1C3 ALB AOC1 AQP2 ASNS ATF4 ATG12 ATG14 ATG2A ATG2B ATG4A ATG4B ATG4C ATG4D ATG5 ATG7 BCAS3 BCL2
BDH1 BECN1 BHLHA15 BMPR2 CADPS2 CARTPT CLN3 COMT CPEB4 CPS1 CTSV DAP DDIT3 DHODH DNAJC15 DSC2 EIF2AK3 EIF2AK4 ELAPOR1 FADS1 FBXO22 FNIP1 FOXA3 FOXO1 FSTL1
GABARAPL2 GALP GAS2L1 GAS6 GCG GCGR GCK GIP GLUL GNPAT HDAC6 HFE HIGD1A HMGCL HSPA5 IFI16 IL1RN ILRUN INHBB JUN KLF10 MAP1LC3A MAP1LC3B MAP1LC3B2 MAP1LC3C
MAX MYBBP1A MYH13 MYOD1 NBR1 NUAK1 NUAK2 OPTN OXCT1 PCSK9 PDK4 PFKFB1 PICK1 PIK3C3 PIK3R4 PMAIP1 PPARG PPARGC1A PRKAA1 PRKAA2 RALB RNASE4 RRAGA RRAGB RRAGC
RRAGD RRP8 SFRP1 SIRT1 SIRT2 SLC18A2 SLC2A1 SLC39A4 SLC39A5 SPHK1 SQSTM1 SREBF1 SSTR1 SSTR2 SSTR3 TBC1D5 TBL2 TCF7L2 TNRC6A TP53 UCN3 UCP2 UGT1A1 ULK1 ULK2
UPP1 USP33 WDFY3 WDR45 WDR45B WIPI1 WIPI2 WNT2B WNT4 WNT9B WRN XBP1 ZFP36
